# putrescine metabolic process

Organism: Arabidopsis thaliana
Source: Gene Ontology annotations
Aspect: biological process
Evidence codes: IMP mutant phenotype

The chemical reactions and pathways involving putrescine, 1,4-diaminobutane; putrescine can be formed by decarboxylation of ornithine and is the metabolic precursor of spermidine and spermine.

Genes annotated directly (1):
- ARGAH2 (Arginase/deacetylase superfamily protein): acts upstream of or within, IMP PMID:22188168

Further genes annotated to more specific terms (11):
- AT3G47170 (HXXXD-type acyl-transferase family protein)
- AT1G31690 (Copper amine oxidase family protein)
- ADC1 (arginine decarboxylase 1)
- AT2G42490 (Copper amine oxidase family protein)
- ARGAH1 (arginase)
- NLP1 (nitrilase-like protein 1)
- AT1G31710 (Copper amine oxidase family protein)
- EMB1873 (porphyromonas-type peptidyl-arginine deiminase family protein)
- AT3G43670 (Copper amine oxidase family protein)
- CuAO1 (Copper amine oxidase family protein)
- ADC2 (arginine decarboxylase 2)

Identifier: GO:0009445
Synonyms: putrescine metabolism
Parent terms: is a polyamine metabolic process
Child terms with annotated genes: putrescine biosynthetic process (6); putrescine catabolic process (6)
